Organism: Homo sapiens
Source: ChEA3 tissue library, other lower GI
Content: genes co-expressed with the factor in samples of this tissue

Co-expressed genes (300):
RAB40AL PRR13P1 RP11-353N4.5 PA2G4P4 PDXDC2P RP11-392E22.9 BMS1P4 RP11-475I24.9 CHFR RP11-402G3.3 CLDN34 ALDH3B1 SLC44A3-AS1 PMM2 LINC00674 LAT SMPDL3B BRI3BP RP11-574K11.31 RP3-370M22.8 CCDC175 CMTM2 MRPL35P3 SMIM31 CPT2
BCORP1 POLDIP2 RP5-1065J22.4 SLC71A3P ADIPOQ RP11-392E22.5 PDXDC1 RP5-937E21.8 KCNN2 RP11-505K9.4 XX-FW81066F1.2 RP11-236F9.2 FAM238A TMEM191C JAG2 IFITM4P SLC68A1 WASHC2EP C2orf92 RP11-77K12.5 CYP4F25P SULT1A3 RP11-167N24.3 HSFY2 TMEM139
RP11-231C14.6 CARD14 RP11-403I13.4 ANOS2P RP11-508N22.9 LLNLF-173C4.1 ENPP7P3 FAM238B RP11-574E24.3 AGAP13P PPP2R2D CSPG4P13 RP11-529I21.2 PINK1 SERPINA15P HNRNPA1P7 FDPSP4 AC027682.1 PFN1P9 RPL23AP87 RP11-343C2.9 NME2P1 BPHL OR2U1P KRT89P
MOXD2P CEACAM20 RPL23AP53 MALL HMGN2P47 IDSP1 RP11-212P7.1 ANTXRLP1 RBMY2TP TRGV3 RBMY2EP RP11-6L6.2 AGAP7P SLC25A24P1 FBP2 FBXW10B AC025263.3 RP11-15B24.3 RP11-440I14.4 PPP1R2P1 ANTXRL AF213884.1 ENPP7P7 VENTXP6 RP11-157L3.6
RP11-690I21.3 LY6L PFN1P3 RP11-1223D19.2 TMEM247 PFN1P4 OR8B1P AC096579.13 GS1-600G8.4 MANEAL RP11-123K3.4 C5orf67 RP11-586K12.13 RP11-368M16.7 PDE4DIPP4 API5P2 NIPA2P1 TRBV27 AC213203.1 CYP4F23P RP11-481L19.3 AP003419.11 FDPS ST3GAL1P1 LRRC77P
FADS2B BMS1P7 GPR79P AKR1C8 RP11-96C23.11 RP11-481L19.2 FAM74A3 RP11-12A20.11 MYH1 TRGV1 RP11-425L10.1 NBPF4 HNRNPA1P33 RP11-474N8.9 PTMAP4 RP11-69H7.2 RP11-84A14.6 TRBV11-1 RP11-536C10.20 FAM25A RP11-741G21.1 RP11-141C7.5 ZBTB45P1 CPLX3 PDZK1P1
FAM187B2P RP11-403I13.9 NBPF6 MT1CP RP1-172N19.1 CTXN2 RP11-17M15.2 NBPF7P NBPF5P ALPP OR10Y1P RP5-875O13.6 CH17-478G19.2 ATXN3L SLC25A24P2 SAA2-SAA4 LILRP2 TRGV4 MAFA AC007228.8 SLC6A21P PHB1P8 TLX1 AL365273.1 FAM25G
RP5-1059H15.1 SPDYE2B AC130709.1 HCG22 TUBA1C AC114737.3 RP11-98L12.2 SPTLC1P1 RP11-64D22.5 OR5BA1P BMS1P21 RP11-274B21.12 UBE2L2 AP005242.1 RPL23AP1 MRPS6P2 SVIL2P CTD-2134P3.2 HMGN2P20 CYP2G2P AC010642.2 GLUD1P6 DDN CTC-250P20.2 PGAM2
RP11-274B21.13 TMEM231 RP11-433C9.3 SLX1A DEFB109B AC073464.7 ABCB1 PAGE5 BP-2171C21.2 R3HDML RP11-141C7.2 SIGLEC22P ZBTB32 RP11-100G15.12 RP11-58C22.1 RP11-23J9.3 RP11-23J9.6 CTC-295J13.3 TRGV5 RP11-345F18.1 H3P4 PKD1L3 CTD-2547E10.6 STRIP1 ENPP7P2
GOLGA8M HMGN2P28 IMPA1P1 OR5BK1P RP11-885B4.2 TMEM191B IGHVII-44-2 CCDC179 IL36RN CTC-479C5.6 AP000347.4 RPL12P14 RP11-495P10.9 HNRNPA3P7 SLC50A1 AC243587.1 HMGN2P5 ULK4P1 IFNWP19 HMGN2P35 LBX2 XKR7 CCDC196 BMS1P3 AL450992.6
HCG27 RP11-193F5.4 HMGN2P27 RPL23AP51 ACTN3 ALKBH6 IL9R RP11-72I2.1 SNX18P26 DEFB131A STAC3 CYP4A26P RP11-402G3.5 OR5BT1P TRBV11-3 RPS6KB2 FOXD3 SNX18P2 MED28P7 MGAM2 SIGLEC6 C6orf47 HNRNPA1P9 AC090958.5 RP5-875O13.7
RP11-454P7.3 RP13-210D15.9 ZC3H10 AC005779.2 CD99P1 NBPF22P PFN1P10 RPL23AP11 RP11-214K3.25 MYADML2 OR2A42 GS1-259H13.13 HNRNPA1P17 RP11-83J16.3 RP4-614O4.11 FAM27B RP11-382B18.5 RP3-465N24.5 RPL23AP18 L3MBTL2 SEC16B PCBP2 TMEM238L PRAC2 MYH2

Transcription factor: ARID3B (AT-rich interaction domain 3B)
